Phenotype: resistance to chemicals: decreased (N,N-dimethylformamide)
Species: Saccharomyces cerevisiae S288C
Database: Saccharomyces Genome Database phenotype annotations
Parent terms: is a resistance to chemicals: decreased

Genes whose perturbation gives this phenotype (36):
- BNI1 (formin BNI1): null, homozygous diploid, competitive growth, 2-fold or greater sensitivity to DMF treatment based on a fitness defect (FD) score significance thr PMID:34127714
- CDC26 (anaphase promoting complex subunit CDC26): null, homozygous diploid, competitive growth, 2-fold or greater sensitivity to DMF treatment based on a fitness defect (FD) score significance thr PMID:34127714
- CHS5 (Chs5p): null, homozygous diploid, competitive growth, 2-fold or greater sensitivity to DMF treatment based on a fitness defect (FD) score significance thr PMID:34127714
- COQ6 (putative N,N-dimethylaniline monooxygenase COQ6): null, homozygous diploid, competitive growth, 2-fold or greater sensitivity to DMF treatment based on a fitness defect (FD) score significance thr PMID:34127714
- ERG6 (sterol 24-C-methyltransferase): null, homozygous diploid, competitive growth, 2-fold or greater sensitivity to DMF treatment based on a fitness defect (FD) score significance thr PMID:34127714
- HOM6 (homoserine dehydrogenase): null, homozygous diploid, competitive growth, 2-fold or greater sensitivity to DMF treatment based on a fitness defect (FD) score significance thr PMID:34127714
- IRC4 (Irc4p): null, homozygous diploid, competitive growth, 2-fold or greater sensitivity to DMF treatment based on a fitness defect (FD) score significance thr PMID:34127714
- LEM3 (Lem3p): null, homozygous diploid, competitive growth, 2-fold or greater sensitivity to DMF treatment based on a fitness defect (FD) score significance thr PMID:34127714
- MUS81 (Mus81p): null, homozygous diploid, competitive growth, 2-fold or greater sensitivity to DMF treatment based on a fitness defect (FD) score significance thr PMID:34127714
- NUP133 (Nup133p): null, homozygous diploid, competitive growth, 2-fold or greater sensitivity to DMF treatment based on a fitness defect (FD) score significance thr PMID:34127714
- PEP3 (tethering complex subunit PEP3): null, homozygous diploid, competitive growth, 2-fold or greater sensitivity to DMF treatment based on a fitness defect (FD) score significance thr PMID:34127714
- PFA4 (palmitoyltransferase PFA4): null, homozygous diploid, competitive growth, 2-fold or greater sensitivity to DMF treatment based on a fitness defect (FD) score significance thr PMID:34127714
- RAD18 (E3 ubiquitin-protein ligase RAD18): null, homozygous diploid, competitive growth, 2-fold or greater sensitivity to DMF treatment based on a fitness defect (FD) score significance thr PMID:34127714
- RAD27 (multifunctional nuclease RAD27): null, homozygous diploid, competitive growth, 2-fold or greater sensitivity to DMF treatment based on a fitness defect (FD) score significance thr PMID:34127714
- RAD5 (DNA helicase RAD5): null, homozygous diploid, competitive growth, 2-fold or greater sensitivity to DMF treatment based on a fitness defect (FD) score significance thr PMID:34127714
- RAD51 (recombinase RAD51): null, homozygous diploid, competitive growth, 2-fold or greater sensitivity to DMF treatment based on a fitness defect (FD) score significance thr PMID:34127714
- RAD55 (putative DNA-dependent ATPase RAD55): null, homozygous diploid, competitive growth, 2-fold or greater sensitivity to DMF treatment based on a fitness defect (FD) score significance thr PMID:34127714
- RMI1 (Rmi1p): null, homozygous diploid, competitive growth, 2-fold or greater sensitivity to DMF treatment based on a fitness defect (FD) score significance thr PMID:34127714
- RPL14A (60S ribosomal protein eL14 RPL14A): null, homozygous diploid, competitive growth, 2-fold or greater sensitivity to DMF treatment based on a fitness defect (FD) score significance thr PMID:34127714
- RPL20A (60S ribosomal protein eL20 RPL20A): null, homozygous diploid, competitive growth, 2-fold or greater sensitivity to DMF treatment based on a fitness defect (FD) score significance thr PMID:34127714
- RRD1 (peptidylprolyl isomerase RRD1): null, homozygous diploid, competitive growth, 2-fold or greater sensitivity to DMF treatment based on a fitness defect (FD) score significance thr PMID:34127714
- RVS161 (amphiphysin-like protein RVS161): null, homozygous diploid, competitive growth, 2-fold or greater sensitivity to DMF treatment based on a fitness defect (FD) score significance thr PMID:34127714
- SCJ1 (Scj1p): null, homozygous diploid, competitive growth, 2-fold or greater sensitivity to DMF treatment based on a fitness defect (FD) score significance thr PMID:34127714
- SFA1 (bifunctional alcohol dehydrogenase/S-(hydroxymethyl)glutathione dehydrogenase): null, homozygous diploid, competitive growth, 2-fold or greater sensitivity to DMF treatment based on a fitness defect (FD) score significance thr PMID:34127714
- SGS1 (ATP-dependent DNA helicase SGS1): null, homozygous diploid, competitive growth, 2-fold or greater sensitivity to DMF treatment based on a fitness defect (FD) score significance thr PMID:34127714
- SKI2 (SKI complex RNA helicase subunit SKI2): null, homozygous diploid, competitive growth, 2-fold or greater sensitivity to DMF treatment based on a fitness defect (FD) score significance thr PMID:34127714
- SKI3 (SKI complex subunit tetratricopeptide repeat protein SKI3): null, homozygous diploid, competitive growth, 2-fold or greater sensitivity to DMF treatment based on a fitness defect (FD) score significance thr PMID:34127714
- SKI8 (SKI complex subunit WD repeat protein SKI8): null, homozygous diploid, competitive growth, 2-fold or greater sensitivity to DMF treatment based on a fitness defect (FD) score significance thr PMID:34127714
- SLA1 (cytoskeletal protein-binding protein SLA1): null, homozygous diploid, competitive growth, 2-fold or greater sensitivity to DMF treatment based on a fitness defect (FD) score significance thr PMID:34127714
- SNC2 (SNAP receptor SNC2): null, homozygous diploid, competitive growth, 2-fold or greater sensitivity to DMF treatment based on a fitness defect (FD) score significance thr PMID:34127714
- SRS2 (DNA helicase SRS2): null, homozygous diploid, competitive growth, 2-fold or greater sensitivity to DMF treatment based on a fitness defect (FD) score significance thr PMID:34127714
- SWM1 (Swm1p): null, homozygous diploid, competitive growth, 2-fold or greater sensitivity to DMF treatment based on a fitness defect (FD) score significance thr PMID:34127714
- UBX4 (Ubx4p): null, homozygous diploid, competitive growth, 2-fold or greater sensitivity to DMF treatment based on a fitness defect (FD) score significance thr PMID:34127714
- VPS16 (tethering complex subunit VPS16): null, homozygous diploid, competitive growth, 2-fold or greater sensitivity to DMF treatment based on a fitness defect (FD) score significance thr PMID:34127714
- VPS8 (CORVET complex membrane-binding subunit VPS8): null, homozygous diploid, competitive growth, 2-fold or greater sensitivity to DMF treatment based on a fitness defect (FD) score significance thr PMID:34127714
- YGL214W: null, homozygous diploid, competitive growth, 2-fold or greater sensitivity to DMF treatment based on a fitness defect (FD) score significance thr PMID:34127714
